GO term: regulation of protein localization to nucleus
Species: Mus musculus
Database: Gene Ontology annotations
Description: Any process that modulates the frequency, rate or extent of protein localization to nucleus.
Identifier: GO:1900180
Synonyms: regulation of protein localisation to nucleus; regulation of protein localization in cell nucleus; regulation of protein localization in nucleus
Parent terms: is a regulation of protein localization
Regulates: regulates protein localization to nucleus
Child terms with annotated genes: regulation of protein import into nucleus (88); negative regulation of protein localization to nucleus (57); positive regulation of protein localization to nucleus (113); regulation of protein localization to nucleolus (12); regulation of protein localization to Cajal body (2)
Aspect: biological process
Evidence codes: IEA electronic annotation; IMP mutant phenotype; ISO sequence orthology

Genes annotated directly (11):
- Rassf5 (Ras association (RalGDS/AF-6) domain family member 5): acts upstream of or within, IMP PMID:21194982
- Nf2 (neurofibromin 2): acts upstream of or within, IMP PMID:23863479
- Lmna (lamin A): acts upstream of or within, IMP (regulates protein localization to nucleus) PMID:22349700
- Cwh43 (cell wall biogenesis 43 C-terminal homolog): acts upstream of or within, IMP PMID:34380733
- Htt (huntingtin): involved in, IMP (occurs in striatum; regulates neuron apoptotic process) PMID:21768291
- Lep (leptin): acts upstream of or within, IMP PMID:20541607
- Sumo3 (small ubiquitin-like modifier 3): involved in, IEA; ISO
- Shh (sonic hedgehog signaling molecule): involved in, IEA; ISO
- Pin1 (peptidyl-prolyl cis/trans isomerase, NIMA-interacting 1): involved in, ISO
- Atp13a2 (ATPase type 13A2): involved in, IMP PMID:27278822; IEA; ISO
- Pin1rt1 (peptidyl-prolyl cis/trans isomerase, NIMA-interacting 1, retrogene 1): involved in, ISO

Further genes annotated to more specific terms (171):
1700009N14Rik, Agtr2, Akap1, Akap5, Akt1, Angpt1, Apod, App, Bag3, Bmp4, Brca1, Cabp1, Cacnb4, Card10, Cav2, Cd2ap, Cd36, Cdh1, Cdk1, Cdk5rap3, Cdkn2a, Chp1, Chp2, Cldn18, Cops9,
Crebbp, Ctnna1, Dclk1, Dclk2, Dclk3, Dmap1, Dtx3l, Ect2, Edn1, Efcab7, Ei24, Eif2ak3, Ep300, Epm2a, F2, Fam170a, Fbxo4, Fermt1, Fermt2, Flcn, Flna, Fnip1, Fyn, Gbp4, Gli3,
Glis2, Glul, Gper1, Gsk3b, Hcls1, Hdac3, Hm629797, Hnf4a, Hnrnpm, Hsp90aa1, Hsp90ab1, Hyal2, Ifnar1, Ifnar2, Ifnb1, Ifng, Igtp, Il6, Ilrun, Ins1, Ins2, Ipo5, Ipo7, Irgm1, Irgm2,
Jak1, Jak2, Jup, Kat7, Lamtor5, Larp7, Lats1, Lats2, Limk2, Lzts2, Maged1, Mapk1, Mapk14, Mark3, Mavs, Mcoln1, Mcrs1, Mdfic, Mepce, Mfhas1, Mtor, Nf1, Nfkbia, Ngfr, Nmd3,
Nolc1, Npm1, Nup54, Nup58, Nup62, Nutf2, Nvl, Ogt, Ormdl3, Otud7b, Park7, Parp1, Parp9, Pik3r1, Pik3r2, Pinx1, Pkia, Pkig, Polr1a, Ppp3cb, Prkaa1, Prkcd, Prkcq, Prkd1, Psen1,
Ptgs2, Ptpn22, Ptpn5, Rab23, Ran, Rasl2-9, Rbm22, Rragc, Sesn2, Sigmar1, Sin3a, Sirt1, Sirt6, Smo, Src, Stk11, Sumo1, Tardbp, Tcf7l2, Tek, Tert, Tesk1, Tfrc, Tgfb1, Tgfb2,
Tgs1, Tmem98, Tnfrsf1a, Tpr, Trim28, Trim29, Trim40, Trim8, Tyk2, Uaca, Ubr5, Ufm1, Wwtr1, Xbp1, Yap1, Ywhab, Ywhae, Ywhaz, Zc3h12a, Zic1, Zpr1
